acetylcholine transmembrane transporter activity
Xenopus tropicalis, Gene Ontology annotations

Enables the transfer of acetylcholine from one side of a membrane to the other. Acetylcholine is an acetic acid ester of the organic base choline and functions as a neurotransmitter, released at the synapses of parasympathetic nerves and at neuromuscular junctions.

Identifier: GO:0005277
Parent terms: is a neurotransmitter transmembrane transporter activity; is a acetate ester transmembrane transporter activity
Aspect: molecular function
Evidence codes: IBA biological aspect of ancestor

Genes annotated directly (1):
- slc18a3 (solute carrier family 18 (vesicular acetylcholine transporter), member 3): enables, IBA
